# PMC7299312-pgen.1008601.s013.xlsx-NUP UP All treatments-Unnamed 11

Organism: Homo sapiens
Source: Enrichr library Rummagene signatures
Set type: gene sets mined from supplementary tables of open-access papers
Resource: https://rummagene.com/

Labelled up (44):
- MYL9 (myosin light chain 9)
- PAWR (pro-apoptotic WT1 regulator)
- TTPAL (alpha tocopherol transfer protein like)
- MYADM (myeloid associated differentiation marker)
- COL24A1 (collagen type XXIV alpha 1 chain)
- PPFIA1 (PPFI scaffold protein A1)
- TLE2 (TLE family member 2, transcriptional corepressor)
- RAPH1 (Ras association (RalGDS/AF-6) and pleckstrin homology domains 1)
- LGALS9B (galectin 9B)
- EMP3 (epithelial membrane protein 3 (MAM blood group))
- IL1R2 (interleukin 1 receptor type 2)
- MYO1E (myosin IE)
- TBC1D1 (TBC1 domain family member 1)
- SLC66A3 (solute carrier family 66 member 3)
- TAP1 (transporter 1, ATP binding cassette subfamily B member)
- NKAIN1 (sodium/potassium transporting ATPase interacting 1)
- CPPED1 (calcineurin like phosphoesterase domain containing 1)
- ATL1 (atlastin GTPase 1)
- KIF5A (kinesin family member 5A)
- CILP (cartilage intermediate layer protein)
- DDHD1 (DDHD domain containing 1)
- ALOX5AP (arachidonate 5-lipoxygenase activating protein)
- LRRFIP1 (LRR binding FLII interacting protein 1)
- HSPA2 (heat shock protein family A (Hsp70) member 2)
- PPP1R3B (protein phosphatase 1 regulatory subunit 3B)
- SRD5A3 (steroid 5 alpha-reductase 3)
- OSTM1 (osteoclastogenesis associated transmembrane protein 1)
- ITGB1BP1 (integrin subunit beta 1 binding protein 1)
- BMAL1 (basic helix-loop-helix ARNT like 1)
- LARGE1 (LARGE xylosyl- and glucuronyltransferase 1)
- PDLIM1 (PDZ and LIM domain 1)
- LGALS9 (galectin 9)
- DNER (delta/notch like EGF repeat containing)
- CHST7 (carbohydrate sulfotransferase 7)
- FAT4 (FAT atypical cadherin 4)
- B4GALT5 (beta-1,4-galactosyltransferase 5)
- PDPN (podoplanin)
- ATP2B4 (ATPase plasma membrane Ca2+ transporting 4)
- PPFIBP1 (PPFIB scaffold protein 1)
- SESN1 (sestrin 1)
- LEFTY2 (left-right determination factor 2)
- NLN (neurolysin)
- GNA13 (G protein subunit alpha 13)
- LGALS9C (galectin 9C)

Study: PMC7299312
